Organism: Gallus gallus
Source: Gene Ontology annotations
Aspect: molecular function
Evidence codes: IEA electronic annotation; ISS sequence or structural similarity

Genes annotated directly (1):
- TRMT11 (tRNA methyltransferase 11 homolog): enables, IEA; ISS

GO term: tRNA (guanine(10)-N2)-methyltransferase activity
Catalysis of the reaction: guanosine(10) in tRNA + S-adenosyl-L-methionine = H+ + N(2)-methylguanosine(10) in tRNA + S-adenosyl-L-homocysteine.
Identifier: GO:0160102
Synonyms: tRNA (guanine(10)-N(2))-methyltransferase activity; tRNA (guanosine(10)-N(2))-methyltransferase activity
Parent terms: is a N-methyltransferase activity; is a tRNA (guanine) methyltransferase activity
